# HP_CAVERNOUS_HEMANGIOMA

Organism: Homo sapiens
Source: MSigDB 2026.2.Hs, Human Phenotype Ontology

Cavernous hemangioma. The presence of a cavernous hemangioma. A hemangioma characterized by large endothelial spaces (caverns) is called a cavernous hemangioma. [https://orcid.org/0000-0002-0736-9199]

Members (27):
NOTCH1, GNPTAB, RYR1, SMAD4, NRAS, MAP2K2, ATP2B1, THSD1, PTEN, BRAF, MTMR14, MYF6, HOXD13, ESCO2, IDH1, TEK, BIN1, KRAS, KRIT1, RNU4-2, MAP3K3, CCM2, DNM2, MAP2K1, PDCD10,
HRAS, PIK3CA

Exact source: HP:0001048
